Organism: Mus musculus
Source: miEAA, miRTarBase mature

microRNAs (1):
- mmu-miR-301b-3p

microRNA set: Mul1
